Relations of Homo sapiens TSLP in MSigDB transcription factor motif sets, through Pathway Commons

TSLP has its expression controlled by NF1; REL; RELA.